# cytosolic transport

Organism: Xenopus tropicalis
Source: Gene Ontology annotations
Aspect: biological process
Evidence codes: IEA electronic annotation

The directed movement of substances or organelles within the cytosol.

Genes annotated directly (1):
- vps53 (VPS53 GARP complex subunit): acts upstream of or within, IEA

Further genes annotated to more specific terms (54):
ap1ar, ap4m1, arl1, bet1l, cln3, dennd2a, dennd5a, dop1a, dop1b, gcc2, golt1b, heatr5a, heatr5b, LOC101732662, mon2, pheta1, pheta2, plekha3, plekhj1, prepl, rab14, rab9a, rab9b, rgp1, ric1,
slc66a2, slc66a2.2, snx1, snx12, snx2, snx3, snx5, snx6, snx8, sort1, sys1, tbc1d17, tbc1d23, tbc1d5, tmem87a, tmem87b, trappc10, ube2o, vps26a, vps26b, vps29, vps35, vps50, vps52, vps54,
vti1a, vti1b, washc1, washc2c

Identifier: GO:0016482
Parent terms: is a intracellular transport
Child terms with annotated genes: Golgi to endosome transport (6); retrograde transport, endosome to Golgi (47); Golgi to lysosome transport (2)
